Organism: Homo sapiens
Source: Human Phenotype Ontology gene annotations

Genes with this phenotype in their diseases (1):
- HSD11B2 (hydroxysteroid 11-beta dehydrogenase 2): Apparent mineralocorticoid excess (ORPHA:320, frequent)

Genes in whose patients this phenotype was looked for and not seen (3):
- BNIP1 (BCL2 interacting protein 1): spondyloepiphyseal dysplasia, Holling type (OMIM:621345, 0/1)
- CBX2 (chromobox 2): 46,XY sex reversal 5 (OMIM:613080, 0/1)
- NDC1 (NDC1 transmembrane nucleoporin): neurodevelopmental disorder with achalasia, polyneuropathy, and alacrima (OMIM:621328, 0/2)

Further genes annotated to more specific terms (67):
- AAAS (aladin WD repeat nucleoporin)
- ABCD1 (ATP binding cassette subfamily D member 1)
- AIRE (autoimmune regulator)
- AKT1 (AKT serine/threonine kinase 1)
- ARMC5 (armadillo repeat containing 5)
- ATRX (ATRX chromatin remodeler)
- BAP1 (BRCA1 associated deubiquitinase 1)
- BRAF (B-Raf proto-oncogene, serine/threonine kinase)
- CDH23 (cadherin related 23)
- CDKN1B (cyclin dependent kinase inhibitor 1B)
- CDKN2A (cyclin dependent kinase inhibitor 2A)
- CDKN2B (cyclin dependent kinase inhibitor 2B)
- CTNNB1 (catenin beta 1)
- CYP11A1 (cytochrome P450 family 11 subfamily A member 1)
- CYP11B1 (cytochrome P450 family 11 subfamily B member 1)
- CYP11B2 (cytochrome P450 family 11 subfamily B member 2)
- CYP17A1 (cytochrome P450 family 17 subfamily A member 1)
- CYP21A2 (cytochrome P450 family 21 subfamily A member 2)
- GATB (glutamyl-tRNA amidotransferase subunit B)
- GATC (glutamyl-tRNA amidotransferase subunit C)
- GLI2 (GLI family zinc finger 2)
- GLI3 (GLI family zinc finger 3)
- GMPPA (GDP-mannose pyrophosphorylase A)
- GNAS (GNAS complex locus)
- H6PD (hexose-6-phosphate dehydrogenase/glucose 1-dehydrogenase)
- HSD11B1 (hydroxysteroid 11-beta dehydrogenase 1)
- HSD3B2 (hydroxy-delta-5-steroid dehydrogenase, 3 beta- and steroid delta-isomerase 2)
- HTR1A (5-hydroxytryptamine receptor 1A)
- KCNJ11 (potassium inwardly rectifying channel subfamily J member 11)
- KDM1A (lysine demethylase 1A)
- MC2R (melanocortin 2 receptor)
- MEN1 (menin 1)
- MPV17 (mitochondrial inner membrane protein MPV17)
- MRAP (melanocortin 2 receptor accessory protein)
- NF2 (NF2, moesin-ezrin-radixin like (MERLIN) tumor suppressor)
- NFKB2 (nuclear factor kappa B subunit 2)
- NNT (nicotinamide nucleotide transhydrogenase)
- NR0B1 (nuclear receptor subfamily 0 group B member 1)
- NR3C1 (nuclear receptor subfamily 3 group C member 1)
- PCSK1 (proprotein convertase subtilisin/kexin type 1)
- PDE11A (phosphodiesterase 11A)
- PDE8B (phosphodiesterase 8B)
- PDGFB (platelet derived growth factor subunit B)
- PIK3CA (phosphatidylinositol-4,5-bisphosphate 3-kinase catalytic subunit alpha)
- POMC (proopiomelanocortin)
- POR (cytochrome p450 oxidoreductase)
- PRKACA (protein kinase cAMP-activated catalytic subunit alpha)
- PRKAR1A (protein kinase cAMP-dependent type I regulatory subunit alpha)
- PRNP (prion protein (Kanno blood group))
- QRSL1 (glutaminyl-tRNA amidotransferase subunit QRSL1)
- RET (ret proto-oncogene)
- ROBO1 (roundabout guidance receptor 1)
- SERPINA6 (serpin family A member 6)
- SMARCB1 (SWI/SNF related BAF chromatin remodeling complex subunit B1)
- SMARCE1 (SWI/SNF related BAF chromatin remodeling complex subunit E1)
- SMO (smoothened, frizzled class receptor)
- STAR (steroidogenic acute regulatory protein)
- SUFU (SUFU negative regulator of hedgehog signaling)
- TBX19 (T-box transcription factor 19)
- TERT (telomerase reverse transcriptase)
- TP53 (tumor protein p53)
- TRAF7 (TNF receptor associated factor 7)
- TRAPPC11 (trafficking protein particle complex subunit 11)
- TXNRD2 (thioredoxin reductase 2)
- USP48 (ubiquitin specific peptidase 48)
- USP8 (ubiquitin specific peptidase 8)
- ZNRF3 (zinc and ring finger 3)

Phenotype: Abnormality of circulating cortisol level
An abnormality of the concentration of cortisol in the blood.
Identifier: HP:0011731
Parent terms: is a Abnormality of circulating glucocorticoid level
Child terms with annotated genes: Increased circulating cortisol level (32); Paradoxical increased cortisol secretion on dexamethasone suppression test (16); Decreased circulating cortisol level (39); Low tetrahydrocortisol (THF) plus 5-alpha-THF/tetrahydrocortisone (THE) ratio (1)
